# OTX2 (orthodenticle homeobox 2) (part 4 of 7)

Organism: Homo sapiens
Source: UniBind robust binding sites
Method: ChIP-seq peaks with a well-placed motif match, within 1000 bases of a transcription start site; from most of the collection's experiments

Genes with a site, most supported first, continued:
ZNF70, SLC2A11, AP000350.5, TTC28-AS1, RN7SL162P, AP1B1, ENSG00000290778, LOC102723305, SMTN, LARGE1, GGA1, PDXP-DT, PDXP, EIF3L, CBX7, SGSM3, L3MBTL2, SNU13, C22orf46P, TTLL3, EMC3, ENSG00000180385, ENSG00000291224, TMEM43, STT3B,
ENSG00000288926, ARPP21, RPSA, SS18L2, SEC22C, ENSG00000289558, ENSG00000186448, SETD2, ENSG00000227398, ENSG00000290315, RHOA, TCTA, ENSG00000290318, NPRL2, CYB561D2, ENSG00000272104, DCAF1, ENSG00000240708, ABHD6, ENSG00000243295, LOC124906379, ADAMTS9, MITF, EIF4E3, U2SURPP1,
EBLN2, ENSG00000242741, CAP1P1, ROBO1, CPOX, ENSG00000242759, GUCA1C, ENSG00000241257, AC108693.2, TMEM39A, EAF2, IQCB1, MIR7110, CCDC14, DNAJB8-AS1, RAB7A, RPL32P3, C3orf36, AC096992.2, ENSG00000289451, CPB1, COMMD2, AC117386.2, ENSG00000278234, LINC01487,
GMPS, TERC, Telomerase-vert, NCEH1, AC108667.2, ENSG00000289417, AC117465.1, ENSG00000278026, ENSG00000227509, AC107294.1, ATP13A5, OPA1, ENSG00000214145, AC106706.1, RNU6ATAC24P, ENSG00000232065, MXD4, ENSG00000249334, ENSG00000248138, DTHD1, LINC00682, RNU6-412P, AC107398.2, CNGA1, SLC10A4,
SRP72, ENSG00000289393, PRR27, PPBPP2, RCHY1, COPS4, ENSG00000284968, ENSG00000288563, ENSG00000251401, ENSG00000201640, AC019131.1, DDIT4L, ENSG00000251309, ENSG00000248161, AC004069.1, ENSG00000288913, MIR297, ANK2-AS1, ENSG00000196656, KIAA1191P1, ANXA5, AC093591.2, AC108052.1, AC093766.1, AC112236.2,
MAML3, ARHGAP10, LRBA-AS1, GUCY1A1, CTSO, TMEM192, SCGB1D5P, SH3RF1, ENSG00000249955, AC097534.1, LINC02268, HPGD, ENSG00000251584, GLRA3, NEIL3, AC019193.2, TRPC6P7, HELT, ENSG00000248925, PDCD6, PDCD6-AHRR, ICE1, ICE1-DT, FBXL7, RNA5SP180,
CDH6, ADAMTS12, AC008957.2, NIPBL, NIPBL-DT, GDNF, RNU1-150P, TRIM23, TRAPPC13, SHLD3, NLN, SGTB, CDK7, ENSG00000249981, ENSG00000250387, AC108482.2, RASGRF2, ENSG00000289462, ARB2A, ARB2A-DT, CAST, ERAP2, CHD1, LOC100289230, LOC101930276,
LOC124900207, AC116362.2, GRAMD2B, RAD50, UBE2B, AC008406.1, PAIP2, PCDHB2, PCDHGB1, AC005618.3, LARP1, LINC01847, TTC1, ENSG00000254042, ENSG00000248222, ENSG00000279752, AC025752.1, HNRNPAB, ENSG00000289390, RASGEF1C, LOC102723944, FARS2-AS1, LOC105374901, EEF1E1, LOC105374910,
ENSG00000265818, MAK, SIRT5, ENSG00000271888, JARID2-AS1, ENSG00000282024, ENSG00000289863, KIF13A, RNF144B, H2AC4, H1-2, H2BC4, ENSG00000291336, H1-4, H4C8, ENSG00000289447, BTN2A1, RNU6-502P, ENSG00000287966, ZNF204P, H2BC13, H2AC13, H2BC14, H1-5, NFKBIL1,
ATP6V1G2, RNY4P10, RPS10-NUDT3, AL033519.5, ENSG00000287891, PEX6, HSP90AB1, AL360175.1, TRAM2, TRAM2-AS1, LRRC1, PHF3, LOC124901508, ENSG00000200091, LOC124901351, SLC35A1, ORC3, RARS2, PM20D2, LYRM2, MIR548AI, PRDM13, CD24, ZBTB24, ZBTB24-DT,
FYN, Z99289.2, ENSG00000289198, AL357513.1, ENSG00000290064, ENSG00000277408, AL512283.3, SMPDL3A, HEY2, ENSG00000226149, RPS12, REPS1, ENSG00000288714, VTA1, NMBR, STXBP5, ENSG00000219622, ENSG00000288520, AL391863.2, FNDC1-AS1, LINC02538, ENSG00000287594, AL078605.1, PDGFA-DT, DNAAF5,
PRKAR1B, EIF3B, LFNG, WIPI2, PMS2, AC004879.1, CRPPA, SNORD65C, SNX10, HOXA11-AS, ENSG00000227014, ZNRF2, AMPH, LINC01450, POLM, NUDCD3, AC073270.2, SNORA22, SBDS, TYW1B, SBDSP1, TMEM60, AC005009.1, TP53TG1, ENSG00000273623,
ENSG00000276185, HEPACAM2, SDHAF3, AC093799.1, MBLAC1, AC073842.2, PRKRIP1, ENSG00000290830, POLR2J, LOC107986837, FOXP2, CADPS2, GPR37, RBM28, RNU7-27P, TMEM209, SSMEM1, MKLN1, TRBV6-3, TCAF1, RNY1, GHET1, ABCB8, GALNTL5, NCAPG2,
LINC02949, RN7SL178P, RNA5SP255, ASAH1, ENSG00000245281, PSD3, PPP2R2A, ESCO2, AC108449.2, DCTN6, DCTN6-DT, ENSG00000271938, ENSG00000289603, RP1, ENSG00000288041, CLVS1, ENSG00000254120, MYBL1, UBE2W, ENSG00000258677, ENSG00000286113, AC103952.1, MRPS28, LOC105375924, RN7SKP231,
FLJ46284, RBM12B-AS1, SPAG1, ENSG00000253355, ATP6V1C1, AP003550.1, AC025370.1, DCSTAMP, AARD, CCN3, ENSG00000244642, RNU6-628P, PVT1, ENSG00000289405, ENSG00000255530, VLDLR, AL137017.1, AL360014.1, RIGI, NFX1, ENSG00000227383, KIF24, CCDC107, RMRP, MIR4476,
POLR1E, ZNG1E, MIR204, LOC101927234, LOC100133316, CEP78, ENSG00000289440, MTND2P8, AL353613.1, ENSG00000279503, ENSG00000233081, AL590705.1, ENSG00000254483, SUGT1P4-STRA6LP, ENSG00000270332, SMC2, FKTN, FKTN-AS1, LOC340512, TMEM245, ZNF883, ENSG00000291094, TRIM32, ASTN2, RBM18,
ENSG00000225078, AL450263.1, SNORA65, AL360268.2, AL353803.4, LOC128092248, NUP214, EXD3, NOXA1, ENSG00000169093, PPEF1-AS1, POLA1, ENSG00000214111, H3P43, DYNLT3, CXorf38, SYP, RPL7AP71, SPIN4, ZC4H2, EDA, ENSG00000235382, P2RY4, MORF4L2, PRPS1,
TRPC5OS, ENSG00000279587, UPF3B, NDUFA1, DKC1, TXLNGY, BCORP1, ENSG00000291215, ARHGEF16, WRAP73, C1orf174, LINC01134, LINC01345, ENSG00000233304, CAMTA1, ENSG00000237436, CASZ1, EXOSC10, MFN2, AL096840.2, FHAD1, DNAJC16, ENSG00000237938, SRARP, EPHA2,
LOC107985101, LOC105376805, ARHGEF10L, ENSG00000270136, MIR6084, LDLRAD2, IFNLR1, NIPAL3, STMN1, MIR3917, MRPS6P1, CHMP1AP1, PUM1, CCDC28B, FNDC5, RNF19B, TRIM62, ZNF362, CSMD2, ZFP69B, ZFP69B-DT, CTPS1, C1orf50, ENSG00000283580, C1orf50-AS1,
ENSG00000227163, ENSG00000226804, ENSG00000280836, COA7, LOC100652967, TTC4, ENSG00000286429, DNAJC6, ENSG00000290094, RNU7-80P, NEGR1, LRRIQ3, FPGT, FPGT-TNNI3K, LHX8, ENSG00000233008, SSX2IP, KYAT3, RBMXL1, PRKAR1AP1, MTF2, ENSG00000234099, S1PR1, ENSG00000225938, SYPL2,
SLC6A17-AS1, ENSG00000223575, AC239800.2, RNVU1-28, RNVU1-31, MRPS21, S100A2, KHDC4, LAMTOR2, GPATCH4, AL590666.5, VANGL2, AL592295.4, AL592295.5, MGST3, UCK2, TIPRL, ENSG00000224896, FMO1, GAS5, ENSG00000236535, RC3H1-DT, ENSG00000235628, RASAL2, SOAT1,
NCF2, AL078645.1, PLA2G4A, ENSG00000228215, AC104461.1, CAMSAP2, TIMM17A, RNPEP, ARL8A, LGR6, CYB5R1, PPFIA4, LOC105371689, CR1, AL606753.2, AL356310.1, LINC02608, SNORA16B, PROX1, AL606537.1, ENSG00000283518, ENSG00000288999, ENSG00000234476, AC092811.1, PARP1,
LOC124904535, SPRTN, AL353052.1, MTND2P27, MTCO1P38, KMO, CEP170, ZNF695, LOC105373273, AL513303.1, ENSG00000279575, SUV39H2, AC067747.1, ENSG00000274242, HSPA8P3, RN7SKP39, MTPAP, AL359532.1, ZNF33A, LOC441666, NCOA4, ARHGAP22, ZWINT, LOC124902546, ENSG00000289834,
LRRTM3, AIFM2, SAR1A, ENSG00000224195, DUSP13B, KCNMA1, TNPO1P1, ENSG00000275015, ACTA2, AL391704.1, RPS27P1, TNKS2, HHEX, NOC3L, TBC1D12, ENSG00000234026, ENSG00000260475, DNMBP, ENSG00000231188, ENSG00000289301, LINC03191, ARMH3, LDB1, PSD, C10orf95-AS1,
SUFU, TRIM8, SH3PXD2A, SFR1, CFAP43, FAM204A, LINC00867, AL391425.1, ENSG00000236762, ENSG00000226864, TACC2, AL731577.2, DHX32, RNU2-42P, ENSG00000224758, PRAP1, MTG1, AP2A2, OR51M1, SMPD1, TRIM66, RPL27A, ZBED5-AS1, MICAL2, ENSG00000254791,
PLEKHA7, ENSG00000290957, NUCB2, LINC02729, LINC02755, KCNA4, TRAF6, LRRC4C, LOC100419712, ALKBH3, PEX16, AC090559.2, ENSG00000226268, OR5F1, OR5F2P, ZDHHC5, MIR6503, CPSF7, FADS1, LINC02733, SCGB2A1, EEF1G, PYGM, MRPL49, FIBP,
GAL3ST3, AP006287.2, KDM2A, FAM86C1P, ENSG00000291186, ENSG00000214534, LRTOMT, PAAF1, RNU6-216P, TSKU, TSKU-AS1, INTS4, USP35, KCTD21, TMEM126B, TMEM135, NOX4, TRIM64EP, DEUP1, TAF1D, BKGD, ENSG00000284057, YAP1, ENSG00000289383, AP002008.1,
AP000936.1, ENSG00000254854, SORL1, ENSG00000290695, ENSG00000254943, STT3A, ENSG00000288907, RNU4-86P, ZBTB44-DT, SNX19, LINC02714, AC005343.1, ENSG00000256902, TEX52, TULP3, PARP11, TAPBPL, COPS7A, AC125494.3, ENSG00000288814, U47924.2, LPCAT3, POU5F1P3, PHC1, ATF7IP,
DERA, MIR4302, PTHLH, ENSG00000257599, LINC02386, YARS2, ENSG00000289310, MTND1P24, YAF2, SLC38A2-AS1, LOC124902923, ATP6V1FP2, OR5BS1, CCNT1, TMBIM6, KRT83, MYL6, MYL6B-AS1, MIR616, MON2, LOC100419700, AC026124.2, LOC105369187, LINC02454, ENSG00000256083,
ENSG00000256835, CPSF6, YEATS4, ENSG00000258052, KCNMB4, PTPRR, AC025257.1, PHLDA1-AS1, NAP1L1, METTL25, CCDC59, ALX1, KERA, RPL21P106, AC073655.2, NR2C1, RMST, WASHC4, FAM222A, MAPKAPK5, MAPKAPK5-AS1, ENSG00000292259, SUDS3, LOC124903031, CCDC60,
CIT, AC003982.1, LINC01089, VPS33A, ENSG00000256861, KMT5A, ENSG00000178882, UBC, TMEM132B, SFSWAP, ZNF268, ST6GALNAC4P1, C1QTNF9, ENSG00000225039, UBE2L5, B3GLCT, LINC00445, ENSG00000228036, SUGT1P3, EPSTI1, LCP1, LRRC63, RB1, RB1-DT, AL157813.1,
ENSG00000287599, CYSLTR2, FNDC3A, RCBTB1, SPRYD7, TRIM13, ENSG00000275559, ENSG00000276089, ENSG00000288765, UBAC2-AS1, BIVM, POGLUT2, BIVM-ERCC5, ERCC5, AL163534.1, IRS2, ARHGEF7, AL353704.2, TRAJ38, TRAJ35, TRAJ34, TRAJ33, DAD1, LOC100421646, ENSG00000259132,
CDH24, HOMEZ, GMPR2, NEDD8, NEDD8-MDP1, ENSG00000257126, LINC03199, RNU6-7, AL161665.2, RALGAPA1, MIA2, PRPF39, PRPF39-DT, RNU6-552P, POLE2, TMX1, AL358332.1, PSMC6, FERMT2, KTN1, AL355073.1, LINC02284, OTX2, DACT1, CCDC175,
HIF1A-AS3, SNAPC1, SYNE2, FNTB, GPHN, MED6, SIPA1L1-AS1, ENSG00000279026, AC005520.5, NEK9, AL049780.2, FLVCR2, AF107885.2, ENSG00000289347, LINC02288, GTF2A1, GTF2A1-AS1, ENSG00000258814, AL162171.1, FOXN3-AS2, ENSG00000258446, CCDC88C-DT, FBLN5, ATG2B, LINC01550,
RN7SKP92, PPP2R5C, ENSG00000259088, NIPA1, MIR4715, AC090696.1, ENTREP2, RYR3, RYR3-DT, ENSG00000289289, RAD51, RAD51-AS1, ENSG00000251161, LOC105370791, ENSG00000246283, TTBK2, AC090527.3, SLC12A1, MYEF2, CTXN2, USP8, TIPE3, AC090970.2, ENSG00000259712, ENSG00000259669,
DNAAF4, DNAAF4-CCPG1, ENSG00000259369, ENSG00000285253, TCF12-DT, MINDY2, MINDY2-DT, AC009654.1, AC037433.1, AC007950.1, AC007950.2, DIS3L, DIS3L-AS1, RNU6-1, NOX5, LINC02205, LOXL1-AS1, AC105137.2, UBE2Q2, ETFA, AC104758.5, IREB2, BCL2A1, UBE2Q2P1, LINC00933,
ENSG00000259441, ENSG00000259273, ENSG00000225193, AC015660.5, RN7SL209P, PAM16, DNAJA3, HMOX2, NMRAL1, UBN1, ENSG00000140650, TMEM186, USP7, ENSG00000283221, GRIN2A, AC130651.1, COQ7, COQ7-DT, ENSG00000279747, PALB2, DCTN5, SPNS1, ENSG00000261067, ENSG00000238045, CTF2P,
STX4, ENSG00000280160, ENSG00000260472, AC044798.2, ENSG00000280392, AC109462.1, ENSG00000228695, CES1P1, CES1, ENSG00000245768, NAE1, CBFB, B3GNT9, ATP6V0D1, ATP6V0D1-DT, EDC4, NRN1L, WWP2, ENSG00000279122, DHX38, RNU7-71P, LOHAN2, GLG1, AC099508.1, CFDP1,
KARS1, GSE1, AC126696.1, MNT, CLUH, AC005696.1, DERL2, MIS12, SHBG, ENSG00000288748, ENSG00000288929, TMEM88, ZNF18, ENSG00000289910, ELAC2, SNHG29, DRC3, TOM1L2, AC087164.1, LLGL1, MTCO1P39, MTND2P12, ENSG00000265453, WSB1, AC002094.4,
ENSG00000279532, AC010761.2, COPRS, ENSG00000277511, AC005899.7, ENSG00000264373, SPACA3, MLLT6, AC006449.2, CWC25, MIR4727, THRA, ENSG00000108516, ACLY, PSME3, AARSD1, NBR2, FZD2, PLCD3, ENSG00000291209, ATP5MC1, B4GALNT2P1, ENSG00000248702, MMD, AC015912.3,
ENSG00000279207, HEATR6, ENSG00000267416, USP32, ENSG00000279880, CASC17, ENSG00000228639, LINC01152, PRCD, AC132872.1, ADCYAP1, MYL12A, AP005329.3, ENSG00000262001, PTPRM, NDUFV2, ENSG00000265257, AP005899.1, IMPA2, CEP76, PTPN2, AP002505.3, AP005131.2, ENSG00000283084, RPL23AP77,
AC007922.1, AC090206.1, DSC2, ENSG00000265888, DSG2-AS1, CCDC178, ENSG00000289867, AC015967.1, CELF4, LOC124904288, RNU6-1242P, ENSG00000225253, AC087683.2, AC087683.3, ENSG00000278933, RNY4P37, HAUS1, SMAD2, RNU6-708P, LOC105372143, RAX, RNF152, AC023394.2, ENSG00000266256, CTDP1,
CTDP1-DT, AC068473.5, ZNF555, TLE5, APBA3, ZBTB7A, UBXN6, AC005523.2, ENSG00000289543, SLC25A23, CD320, CARM1, PRKCSH, ODAD3, ZNF709, ENSG00000269755, ADGRL1, AKAP8L, NWD1, PGLS, MAST3, LOC105372316, ZNF681, ZNF726, LINC00662,
LINC02987, LINC01837, KIRREL2, LRFN3, WDR62, THAP8, ZNF568, ZNF383, NCCRP1, ZNF780A, AC005614.1, ENSG00000269749, C19orf47, SPTBN4, CYP2S1, CCDC97, LOC105372401, DEDD2, CIC, L34079.3, ZNF225-AS1, ZNF225, NPAS1, PLA2G4C-AS1, FUT2,
GYS1, RUVBL2, ATF5, POLD1, C19orf48P, ZNF649, ZNF321P, ZNF415, ENSG00000291131, SEPTIN7P8, ENSG00000276206, GALP, ZNF471, ZNF154, AC010907.1, LOC112268411, ENSG00000289191, LINC01954, TRIB2, WDR35, WDR35-DT, FAM228B, SELENOI, ADGRF3, AC074011.1,
PPP1CB, ALK, RNU4-63P, MIR216B, AHSA2P, B3GNT2, UGP2, ENSG00000251775, AC092669.1, AC023115.1, SNRNP27, TGFA, ADD2, MCEE, MPHOSPH10, CYP26B1, WDR54, ENSG00000159239, C2orf81, MRPL19, ENSG00000286260, ENSG00000232504, RPIA, EIF2AK3, LINC01849,
CCDC138, POLR1B, CKAP2L, ENSG00000235717, IWS1, MTND4P21, CDRT15P3, AC097532.2, AC097532.3, CCNT2, ENSG00000224043, DARS1, QTMAN, EPC2, ENSG00000231079, AC012501.2, ACVR1C, ENSG00000234890, TANK, CSRNP3, SCN1A, NOSTRIN, SP3, ENSG00000289296, AC010894.3,
LINC01116, AC074286.1, MIR6512, ZNF385B, STAT4, LOC124900529, AC020718.1, CYP20A1, ENSG00000289294, NRP2, RPL27P8, RN7SKP260, CRYGD, MAP2, SMARCAL1, ENSG00000235042, MIR3131, ANKZF1, ATG9A, AC053503.5, MRPL44, NUCLEOLIN, PDE6D, ASB1, AC124861.2,
KIF1A, TBC1D20, CSNK2A1, ADISSP, ENSG00000231071, RNA5SP474, TMEM230, CASC20, PLCB1-IT1, MIR6870, RN7SL864P, BFSP1, LINC00652, LCDR, KIZ, CSTL1, MIR3193, AL034550.1, ENSG00000279253, BLCAP, AL109614.1, TTI1, AL391095.1, RALGAPB, PLTP,
MKRN7P, SLC13A3, GAPDHP54, ZNFX1, ENSG00000277830, RTEL1-TNFRSF6B, RTEL1, HSPA13, AF127577.3, AJ009632.2, ENSG00000244676, LINC01687, RNU4-45P, ENSG00000232118, PAXBP1, EPCIP-AS1, IFNAR2, IFNAR2-IL10RB, ENSG00000237945, TTC3, ETS2, PSMG1, AF129408.1, GET1, FAM3B,
AP001619.1, ABCG1, PKNOX1, PDXK, KRTAP12-5P, PICSAR, ENSG00000288885, PCBP3, MCM3AP, YBEY, IL17RA, ADA2, KLHL22, CRKL, THAP7, THAP7-AS1, PPM1F, GUSBP11, ENSG00000290440, AP000356.1, TFIP11, TFIP11-DT, CRYBB1, Z99774.1, MIATNB,
ENSG00000276991, MIR3199-1, MIR3199-2, CHEK2, RFPL1, MTMR3, Z73495.1, HMGXB4, MICALL1, SLC16A8, ENSG00000291015, ATF4, ADSL, ENSG00000284431, ENSG00000289292, AL035658.1, CENPM, ENSG00000182257, AL121672.3, ENSG00000235159, ENSG00000289044, TRMU, RPL23AP82, ENSG00000288831, OGG1,
VGLL4, AC022001.2, FANCD2P2, SYN2, PPARG, VN1R20P, CCDC174, NR2C2, FGD5-AS1, EAF1, METTL6, RN7SL4P, GALNT15, DPH3, OXNAD1, MIR3135A, CMC1, SLC22A14, RPL14, GASK1A, POMGNT2, LRRC2, MAP4, GLYCTK, SELENOK,
ENSG00000289063, LRTM1, CCDC66, PTPRG-AS1, AC114401.1, AC104435.2, LOC124909396, ST3GAL6, LNP1, SENP7, ENSG00000241754, ALCAM, PHLDB2, AC117509.1, RFKP2, LINC02044, ENSG00000241295, ENSG00000278072, FBXO40, GATA2, ENSG00000279507, EVA1CP6, ENSG00000228252, AC097105.1, ENSG00000214289,
EPHB1, PCCB, NCK1, MRPS22, ZBTB38, GK5, PAQR9-AS1, ENSG00000244541, ENSG00000244668, MED12L, C3orf80, IL12A-AS1, MIR16-2, MIR15B, SPTSSB, AC079822.1, LINC00501, ZMAT3, PIK3CA, CCDC39-AS1, FXR1, SOX2-OT, ENSG00000241098, YEATS2, MIR548AQ,
ENSG00000224563, TPRG1, ENSG00000234076, MB21D2, EEF1A1P23, ATP13A3, LINC01968, UBXN7-AS1, PIGX, CEP19, ENSG00000289828, STX18-IT1, EVC, AC006296.1, AC006296.2, RN7SL16P, ENSG00000248444, STIM2, STIM2-AS1, ENSG00000287389, AC104071.1, PGCKA1, AC098680.2, WDR19, ENSG00000249207,
TMEM33, ENSG00000249771, SLC30A9, NDUFB4P12, KCTD8, NFXL1, DCUN1D4, CRACD, STAP1, ENSG00000162840, ENSG00000289942, UGT2A1, AMBN, DCK, NPFFR2, ADAMTS3, THAP6, CXCL11, PRKG2-AS1, NUDT9, ABCG2, PPM1K-DT, AC095059.1, PDLIM5, DNAJB14,
ARHGEF38, ENSG00000250522, TBCK, NDST4, RPL21P50, LARP1B, USP38-DT, C4orf51, REELD1, AC108156.1, RNU7-194P, MIR4453HG, MIR4453, ARFIP1, TIGD4, ENSG00000287226, LOC124900922, ENSG00000250027, RPL35AP12, AC106872.9, SPCS3, AC084741.1, CDKN2AIP, PDLIM3, RPSAP70,
ZFP42, TRIML2, LOC100310782, ANKH, CDH18, GUSBP1, ENSG00000287471, TPT1P5, ENSG00000272086, SLC45A2, SPEF2, UGT3A2, RANBP3L, ENSG00000248587, AC114977.1, AC008945.2, HSPB3, ENSG00000249843, ESM1, AC034245.1, ENSG00000225940, SREK1IP1, CWC27, AC093523.1, ENSG00000249293,
ANKRD31, HMGCR, AC008897.2, HOMER1, ZFYVE16, FAM151B, FAM151B-DT, ENSG00000248192, ENSG00000205464, ARRDC3, ENSG00000287180, ERAP1, LIX1, PAM, TSLP, ENSG00000232916, ENSG00000251311, AC008669.1, ENSG00000249950, ALDH7A1, LYRM7, ENSG00000290020, TCF7, CDKL3, ENSG00000273345,
CAMLG, PITX1-AS1, LOC107986453, UBE2D2, PFDN1, EIF4EBP3, APBB3, SLC35A4, MIR6831, ENSG00000228737, DELE1, ENSG00000231579, AC008652.1, SH3RF2, PPP2R2B, SCGB3A2, MIR378A, ENSG00000253852, MIR3141, RPL21P57, MIR378H, AC010476.2, THG1L, LINC02159, AC010291.1,
KCNIP1, SH3PXD2B, RPL26L1, RPL26L1-AS1, CPEB4, LMAN2, RMND5B, CLK4, BPHL, TUBB2B, ENSG00000285219, GCNT2, AL022396.1, CAP2, CDKAL1, LINC02828, H2AC6, H4C4, H2AC7, H2BC7, ENSG00000282988, BTN2A3P, H4C9, H3C10, ZKSCAN8,
ZSCAN26, ENSG00000276302, LINC01623, ATP6V1G2-DDX39B, C6orf47, MSH5, MSH5-SAPCD1, HSPA1B, ENSG00000289829, HSD17B8, PFDN6, WDR46, MIR6834, DAXX, RPL10A, BICRAL, PPP2R5D, PPP2R5D-DT, CDC5L, SUPT3H, RCAN2, AL132799.1, ENSG00000232702, TMEM14A, COL9A1,
FAM135A, FAM135A-AS1, SDHAF4, LOC105377862, DOP1A, GPR63, AL357139.2, ARMC2, SMPD2, PPIL6, RNU6-960P, TRAF3IP2, LOC107986639, MTCL3, THEMIS, MAP7, TNFAIP3, ENSG00000237499, CITED2, OPRM1, ENSG00000286805, ENSG00000270419, ZFAND2A, ZFAND2A-DT, MIR4648,
AIMP2, RNU6-218P, CCNB2P1, VWDE, ENSG00000236318, MACC1-OT1, ENSG00000285592, CDCA7L, CYCS, AC004129.3, SKAP2, HOXA-AS3, HOXA13, ENSG00000243766, ENSG00000276609, ENSG00000278708, ENSG00000225264, DPY19L2P3, DPY19L1, ENSG00000287249, EPDR1, STARD3NL, TRGJP1, ENSG00000237251, MIR4657,
ZNF713, PSPH, LINC02848, AC092634.4, RABGEF1, AC027644.3, TMEM248, TYW1, TBL2, RCC1L, PMS2P3, PTPN12, ENSG00000280958, PCLO, LINC03017, GRM3, MTERF1, LOC112267986, PEG10, DLX5, TAF6, CNPY4, AGFG2, ACHE, AP1S1,
LRRC17, LHFPL3, SRPK2, DLD, SAMTOR, ENSG00000231210, WASL, WASL-DT, MKLN1-AS, AC008154.2, BPGM, STRA8, ATP6V0A4, PRSS58, CASP2, EPHA1, AC010973.1, HTR5A, UBE3C, KBTBD11-AS1, AC019257.2, ENSG00000249898, RNU6-526P, LINC00589, LINC02099,
SARAF, AC044849.1, RPS15AP24, RBPMS, AC084024.1, TCIM, RPL17P30, ENSG00000286837, THAP1, POMK, AC013701.2, AC103769.1, ENSG00000244159, TGS1, TMEM68, ENSG00000285971, ARMC1, DNAJC5B, C8orf44, SNORD87, TCF24, ENSG00000287230, ZFHX4-AS1, ENSG00000253677, LINC01419,
ENSG00000254380, SLC7A13, GEM, RAD54B, ENSG00000253395, DPYS, ZFPM2, AC103853.2, EIF3E, EMC2, PKHD1L1, TRPS1, HAS2, NTAQ1, AC018714.2, POU5F1B, LOC124900269, HHLA1, LOC101927822, LNCOC1, RHPN1-AS1, MAFA, AC234917.1, ZNF34, RNU6-1327P,
CDC37L1, CDC37L1-DT, AL161443.1, PTPRD-AS1, AL159169.3, TTC39B, ACER2, AL391834.3, AL158077.2, MLLT3, AL353732.1, CDKN2B, LINC01239, APTX, CHMP5, BAG1, PTENP1, PTENP1-AS, NUDT2, ATOSB, AL135841.1, TOMM5, ENSG00000256966, ALDH1B1, ENSG00000291061,
ENSG00000180071, ENSG00000204860, LINC01410, LOC124906869, LOC105376070, BANCR, CARNMT1, LOC101927450, ENSG00000224887, GADD45G, ENSG00000289123, ASPN, AL354861.3, RNU6-1160P, CDC14B, AL499604.1, ANP32B, ENSG00000234502, TXNDC8, ENSG00000274919, ASTN2-AS1, MIR601, ANGPTL2, ZDHHC12, ENSG00000226355,
POMT1, MED27, ENSG00000272679, DPH7, ENSG00000201882, CFAP47, RPGR, ENSG00000238123, BCOR, ENSG00000288759, MIR532, MIR188, CCNB3, SHROOM4, PHF8, PDZD11, ITGB1BP2, INGX, RPS4X, RLIM, P2RY10, SH3BGRL, HMGN5, ENSG00000228041, ARMCX6,
ENSG00000231154, TMEM31, FAM199X, RNA5SP512, LHFPL1, WDR44, AKAP14, ENSG00000225689, MIR106AHG, RTL8A, SNORD61, MIR513A2, VMA21, AF274853.1, RPL10, AC245140.2, EEF1A1P31, RAB39B, ENSG00000237701, RBMY2JP, ENSG00000239893, SLC35E2B, BX323043.1, SLC25A33, MAD2L2,
DRAXIN, DDI2, ENSG00000225387, PINK1, RNU6-135P, LUZP1, HTR1D, FUCA1, PNRC2, SRSF10, ENSG00000215905, RPL26P8, GPN2-AS1, SLC9A1, SNORA73B, DCDC2B, TSSK3, FAM229A, AL513327.3, SF3A3, AL390839.2, SLFNL1-AS1, SCMH1-DT, CCDC30, P3H1,
DMAP1, RNU5E-6P, MMACHC, CCDC163, CMPK1, BEND5, ENSG00000290102, ZYG11A, NDC1, ENSG00000237453, LINC01767, ENSG00000236341, L1TD1, ENSG00000278967, DOCK7, DOCK7-DT, ITGB3BP, EFCAB7, ENSG00000233877, AL357078.2, ENSG00000235804, AK4, ENSG00000229294, SLC35D1, AL033530.1,
ZRANB2, SNORD45B, ENSG00000288543, ENSG00000289212, PRKACB, ENSG00000271576, ZNHIT6, ENSG00000274321, GTF2B, RN7SL831P, AC104453.1, SLC71A1, ENSG00000288826, SLC30A7, OLFM3, ENSG00000226822, GPSM2, SARS1, ATXN7L2, GNAI3, ENSG00000290117, CEPT1, WDR77, ATP5PB, HIPK1,
SYT6, TRIM33, NRAS, HAO2, HAO2-IT1, ZNF697, ENSG00000244619, PRKAB2, ENSG00000180867, ACP6, RNVU1-27, SF3B4, RPRD2, VPS72, AL391069.1, S100A10, AL450992.1, ATP8B2, THBS3, ENSG00000223503, ENSG00000203761, INSRR, ETV3, ENSG00000279430, RPL27AP2,
NHLH1, AL121985.1, USF1, ENSG00000289121, APOA2, TOMM40L, HSPA6, FCRLA, TMCO1, ENSG00000234142, MPZL1, NTMT2, PRRX1, MROH9, ENSG00000231424, FMO4, DARS2, CENPL, ENSG00000230777, RNU6-152P, APOBEC4, PDC, UCHL5, SCARNA18B, CDC73,
ZBTB41, ENSG00000290127, DENND1B, LINC00862, LOC124900414, ENSG00000236035, ZC3H11A, ZBED6, LEMD1-AS1, IL24, LINC01717, MIR205HG, TRAF3IP3, AC096637.1, RPL23AP18, CENPF, SLC30A10, ENSG00000234863, MTARC2, DEGS1, AL596330.2, RNU6-1304P, LEFTY2, IBA57, IBA57-DT,
LINC02815, RPS24P4, GNPAT, FSAF1, EXOC8, RPS7P3, ENSG00000289628, PLD5, DRC8, SMYD3-AS1, AL591848.4, TRIM58, RNU6-1205P, ENSG00000289934, ECHDC3, CAMK1D, ENSG00000289395, ENSG00000272853, TRDMT1, MIR1915HG, MIR1915, ENSG00000285859, FAM238C, RAB18, WAC,
SVIL-AS1, LOC124902403, ZNF438, ENSG00000234811, ITGB1-DT, ZNF37BP, ENSG00000259869, ZNF487, LOC102724768, FAM13C, RNU2-72P, CABCOCO1, RTKN2, ENSG00000289325, CTNNA3, ENSG00000236375, ATOH7, DNA2, HKDC1, MACROH2A2, MRPS16, ENSG00000227540, ANXA7, ENSG00000237139, DLG5,
ENSG00000233871, AL157893.2, SLC16A12-AS1, IDE, ENSG00000235677, MMS19, AVPI1, HIF1AN, FBXL15, C10orf95, STN1, SNRPGP12, RN7SKP288, BTBD7P2, HSPA12A, ENO4, PDZD8, AC022395.1, NANOS1, LINC03036, MCMBP, LINC02641, ENSG00000289280, AL355531.1, C10orf143,
PPP2R2D, JAKMIP3, VENTX, PAOX, ENSG00000254536, AL161645.2, IFITM3, HRAS, TSPAN4, ENSG00000276015, AC131971.1, ENSG00000254712, DENND5A, TMEM41B, ZNF143, ZNF143-AS1, AC011092.3, EIF4G2, ZBED5, USP47, ENSG00000255400, AC013762.1, RRAS2, COPB1, LINC02682,
PIK3C2A, AC107882.1, ENSG00000171714, LINC01495, LOC105376588, CCDC34, AC090791.1, EIF3M, FBXO3, LINC02722, CAPRIN1, PDHX, APIP, MIR3973, ALKBH3-AS1, AC087521.3, PRDM11, ARHGAP1, PTPMT1, OR2AH1P, ENSG00000273255, MIR130AHG, MIR130A, OR9I1, GLYATL1,
TMEM138, CYB561A3, SDHAF2, ENSG00000256591, SAXO4, ENSG00000279878, AP001363.2, ROM1, EML3, MACROD1, ENSG00000270775, FAU, CAPN1, CAPN1-AS1, NEAT1, ENSG00000278217, BBS1, ZDHHC24, ACTN3, RPS6KB2, LINC02754, LAMTOR1, LOC105369376, ATG16L2, ENSG00000285693,
ENSG00000256148, RAB6A, AP002770.1, AP001372.1, RNF169, ENSG00000291249, CAPN5, PAK1, AP003680.1, NDUFC2, NDUFC2-KCTD14, KCTD21-AS1, ENSG00000197882, ENSG00000278929, GRM5-AS1, TRIM64DP, ENSG00000290492, ENSG00000279696, JRKL, CNTN5, WTAPP1, PDGFD, NPAT, HSPB2, HSPB2-C11orf52,
RNA5SP351, ANKK1, RNU6-1107P, ENSG00000252870, ENSG00000236437, SCN4B, ATP5MG, AP001267.1, ENSG00000285827, AP001267.2, BCL9L, THY1, OAF, HSPA8, LOC403312, LOC105369591, DCP1B, AC005342.1, AC005841.1, TEAD4, ENSG00000256356, ENSG00000255983, VWF, LPAR5, DPPA3,
NANOG, LOC105369728, ENSG00000291107, CLEC2B, MAGOHB, STYK1, GRIN2B, ENSG00000244573, ENSG00000290040, PLBD1-AS1, ABCC9, CMAS, BCAT1, ENSG00000278969, RNA5SP354, INTS13, FGFR1OP2, ERGIC2, ETFBKMT, AMN1, AMN1-AS1, RESF1, ENSG00000255760, AC087588.3, PPHLN1,
PRICKLE1, ENSG00000257164, LINC02402, AC012038.2, ENSG00000269514, KANSL2, LINC02395, MIR1293, KRT80, TNS2-AS1, MYG1, MYG1-AS1, ATF7, ATF7-NPFF, HOTAIR, SCAT2, PDE1B, BLOC1S1, ENSG00000258311, RAB5B, NACA, AVIL, CTDSP2, MIRLET7IHG, RNU5A-7P,
LLPH, LLPH-DT, ENSG00000256708, ENSG00000258168, LINC02882, CCNG2P1, AC078820.1, TMTC2, ENSG00000257820, AC024909.1, AC010201.1, ENSG00000286021, AC090016.1, LINC01619, PGAM1P5, ENSG00000283422, AC007513.1, ENSG00000257489, GOLGA2P5, GNPTAB, DRAM1, TXNRD1, ENSG00000289387, ENSG00000257951, ISCU,
FOXN4, RPH3A, ENSG00000288863, HRK, PRKAB1, PRKAB1-AS1, CFAP251, HIP1R, MIR3908, DDX55, DNAH10, AC068790.4, SCARB1, AC073912.2, PUS1, ENSG00000255992, RNA5SP379, ZNF140, RNU4-9P, FGF9, ENSG00000289860, PARP4, LOC105370122, ENSG00000186184, ENSG00000286286,
AL627232.1, DCLK1, SUPT20H, KBTBD7, NAA16, ENSG00000233821, LINC00563, CDADC1, ENSG00000288743, KCNRG, ENSG00000277752, AL137060.3, WDFY2, AL450423.2, ENSG00000288768, LINC00458, ENSG00000271190, RPL21P110, DIS3, ENSG00000279754, ENSG00000261553, RPL21P112, OXGR1, CLYBL, PCCA,
ENSG00000274605, FGF14, ENSG00000289904, LOC101929718, TMEM253, SUPT16H, LOC107984643, CHD8, TRAV6, TRAJ61, TRAJ48, TRAJ26, TRAJ25, PRMT5, PRMT5-DT, ENSG00000289968, CARMIL3, NFATC4, MIR4307HG, ENSG00000286479, FOXG1, SCFD1, COCH-AS1, GEMIN2, FBXO33,
LOC105370460, ENSG00000258636, ENSG00000289436, LOC100420765, KLHL28, TOGARAM1, ENSG00000258568, RPL36AL, MGAT2, AL139099.1, SAV1, ENSG00000289866, ENSG00000288855, ENSG00000258955, AL355073.2, OTX2-AS1, ENSG00000259136, AP5M1, EXOC5, RTN1, SYT16, PPP1R36, LINC02324, EIF2S1, PCNX1,
RBM25, RIOX1, ENTPD5, ABCD4, AC013451.2, FCF1, AREL1, RPS6KL1, TMED10, AL691403.2, ENSG00000258301, SLIRP-OT1, NRXN3, ENSG00000284959, AL136040.2, LINC00911, FLRT2-AS1, ENSG00000258826, EML5, ENSG00000258752, CPSF2, NDUFB1, SLC24A4, UNC79, C14orf132,
AL049833.2, WARS1, WDR25, RCOR1, SNORD116-29, AC124312.5, LOC124903448, TJP1, MIR211, ENSG00000270500, ENSG00000259409, GOLM2, SPG11, ENSG00000259742, AC051619.4, AC025580.3, AC068722.2, SECISBP2L, SLC27A2, LOC101928499, AC068726.1, AC084782.1, LIPC, RNF111, AC009560.1,
ENSG00000259370, AC013553.4, CLPX, MAP2K1, AAGAB, IQCH, ENSG00000259215, ENSG00000260037, NEO1, CCDC33, AC105020.6, ENSG00000259555, ENSG00000289704, ENSG00000260836, WHAMM, ZSCAN2, ZNF592, PDE8A, ARPIN, ARPIN-AP3S2, ENSG00000289066, MIR3175, ENSG00000258754, LOC105370993, ENSG00000259702,
AC087477.5, LINS1, ASB7, RNU6-807P, LUC7L, ENSG00000260778, ABCA17P, HCFC1R1, THOC6, ZNF263, GLYR1, ALG1, ABAT, NUBP1, ENSG00000289073, MIR548H2, GSPT1, ENSG00000241067, ENSG00000259929, SMG1, ENSG00000260352, LYRM1, DCUN1D3, ERI2, ARHGAP17,
LOC102723536, HIRIP3, INO80E, DCTPP1, ZNF764, ENSG00000280211, MIR762HG, ORAI3, ENSG00000261487, BCKDK, PRSS8, AC026471.4, ENSG00000259983, ENSG00000260450, ZNF423, NUP93, NUP93-DT, MTCH2P3, CFAP20, ENSG00000260927, ENSG00000260865, MATCAP1, CTCF, LOC100505942, PSMB10,
AC099521.1, SNTB2, MTSS2, CMTR2, LOC102723786, ATXN1L, LINC01572, HCCAT5, TMEM231, AC079414.3, CMC2, CENPN, ENSG00000286221, GCSH, ENSG00000260643, ENSG00000284512, AC009148.1, SLC38A8, AC010551.2, COTL1, GSE1-AS1, LOC101928557, RNU6-430P, PITPNA-AS1, WDR81,
MIR22HG, RTN4RL1, ZZEF1, CYB5D2, FXR2, CHD3, AURKB, RPL26, ENSG00000263809, AC118755.1, RPS27AP1, MYH3, AC005863.1, ENSG00000251537, AC005324.5, AC093484.4, SNORD49A, SNORD65, PLD6, ALKBH5, ENSG00000236504, POLDIP2, VMA12, ENSG00000258924, AC010761.6,
FAM222B, AC024619.2, PIPOX, GIT1, SSH2, AC104984.2, hsa-mir-423, MIR3184, AC130324.1, SLFN11, TADA2A, ACACA, AC006441.4, WIPF2, RARA, ENSG00000287644, ENSG00000264488, KRTAP3-1, KRT15, CNP, AC099811.5, CCR10, EZH1, RPL21P4, LINC00910,
RNU2-4P, ENSG00000288909, ENSG00000237888, GPATCH8, ENSG00000291175, RPS7P11, KPNB1, SNF8, ENSG00000289021, AC027801.4, PPP1R9B, DGKE, C17orf67, TRIM25, ENSG00000279555, TSPOAP1-AS1, SUPT4H1, RNF43, LOC124904154, TRIM37, LOC124904039, ENSG00000265313, DHX40, MIR21, PITPNC1,
DNAI2, H3-3B, MRPL38, FOXJ1, SCARNA16, MIR6516, AC111182.1, RNU1-80P, AC127496.2, AC027601.4, CCDC57, AC132938.2, CBX3P2, DLGAP1, ENSG00000264575, LRRC30, ENSG00000288939, UBE2CP2, LINC02958, TTC39C, MAPRE2, AC090220.1, ENSG00000277324, AC027097.2, AC105105.2,
AC090409.2, AC022726.1, KDSR, KDSR-DT, ENSG00000267530, LOC101928450, IZUMO4, MOB3A, LINC01775, SMIM24, ATCAY, NMRK2, PIAS4, SEMA6B, LONP1, NRTN, ENSG00000279827, ZNF699, ZNF562, FBXL12, UBL5, ICAM5, ICAM4-AS1, RAB3D, TMEM205
